# increased circulating cholesterol level

Organism: Mus musculus (genes given as human orthologs)
Source: Harmonizome dataset MPO Gene-Phenotype Associations
Set type: phenotype
Association: gene-phenotype associations from phenotyping studies of knockout mice
Measurement: association by various assays depending on phenotype

Genes (175):
ABCC2, ACADS, ADCY10, ADCYAP1, ADIPOR1, ADORA2B, AGL, ALMS1, ALOX5, ANGPTL6, AP2A2, APC, APOA1, APOA2, APOA5, APOB, APOBEC1, APOC1, APOE, APOF, AQP8, ARHGDIA, ARSK, ASNS, ASPM,
ATXN2, BAG3, BBS4, BBS5, BCO1, BRD2, BSCL2, CACNG3, CCDC77, CD36, CDKN1A, CDKN1B, CEBPA, CIB2, CLOCK, CLPS, COL4A5, CPE, CRH, CSPG4, CTF1, CYP19A1, DARS2, DBI, DDI2,
DIXDC1, DLK1, DNAJC5G, EPM2A, ESR1, FABP3, FFAR4, FGF10, FGF21, FGF23, FTO, G6PC1, GCGR, GIT2, GNMT, GPBAR1, GPD2, GPIHBP1, GPR12, GPR26, GPR39, HIF1AN, HNF1A, HPN, HSD11B1,
IL10, IRS2, JUND, KCNE3, KDM3A, KMT2B, LAMB2, LDLR, LDLRAP1, LEP, LEPR, LIPA, LIPC, LIPE, LIPG, LMF1, LPIN1, LPL, LRP5, MAP3K1, MBTPS1, MECP2, MPV17, MRAP2, NCOA6,
NMU, NOS2, NOS3, NPC1, NPHP3, NPL, NR1D1, NR1D2, NR1H3, NR1H4, NRCAM, OCA2, OSBPL8, OSMR, P2RX6, PDZK1, PIK3C2A, PLAGL2, PLTP, PLVAP, PON1, PPARA, PPARD, PPARG, PRKCI,
PRLHR, PSEN1, REG3G, RGS4, RRM2B, RSBN1, SAA1, SAMD4A, SCARB1, SCIMP, SCP2, SEC61A1, SERF1A, SERPINA12, SFRP5, SIRT2, SIRT3, SIRT6, SLC10A2, SLC2A8, SLC37A4, SLC3A1, SLCO1B3, SMPD1, SMYD2,
SNAP47, SOAT1, SOAT2, SPTLC2, SSTR1, STK32A, TBC1D2B, TCEAL9, TCF7, TLR5, TM9SF4, TMEM68, TNFSF4, TNS2, TRPC2, TSHR, TUB, TXNIP, UACA, UHMK1, USP33, UTS2, VLDLR, WHRN, WRN

Link: http://www.informatics.jax.org/searches/Phat.cgi?id=MP:0005178
